IL13RA1 (Homo sapiens): relations recorded in curated interaction databases

IL13RA1 interacts with APBA3 (IntAct/BioGRID) [PMID 28514442, 33961781]; CLEC4A (BioGRID) [PMID 33961781]; CTLA4 (BioGRID) [PMID 33961781]; DLG4 (HPRD) [PMID 7569905]; ELAVL1 (BioGRID) [PMID 19322201]; IL13 (IntAct/DIP/BioGRID/HPRD) [PMID 8910586, 11278629, 11313257, 18243101, 20223216, 33961781]; IL2RG (BioGRID) [PMID 12207328]; IL4 (IntAct) [PMID 18243101]; IL4R (IntAct/HPRD) [PMID 8910586, 16682236, 18243101]; MAP4K3 (IntAct/BioGRID) [PMID 28514442]; NRSN1 (BioGRID) [PMID 33961781]; RAP1GDS1 (IntAct/BioGRID) [PMID 28514442]; TMEM39B (IntAct/BioGRID) [PMID 21988832]; TRAF3IP1 (IntAct/HPRD) [PMID 12935900]; TYK2 (BioGRID/HPRD) [PMID 10409622].
IL13RA1 is in a complex with TRAF3IP1 (CORUM) [PMID 12935900].